# copper ion transport

Organism: Canis lupus familiaris
Source: Gene Ontology annotations
Aspect: biological process
Evidence codes: IEA electronic annotation

The directed movement of copper (Cu) ions into, out of or within a cell, or between cells, by means of some agent such as a transporter or pore.

Genes annotated directly: involved in, IEA (8):
- A0A8I3MVS3
- A0A8I3NJE4
- A0A8I3PQ84
- ATOX1 (antioxidant 1 copper chaperone)
- ATP7A (ATPase copper transporting alpha)
- SLC11A2 (solute carrier family 11 member 2)
- SLC30A1 (solute carrier family 30 member 1)
- SLC31A1 (solute carrier family 31 member 1)

Further genes annotated to more specific terms (6):
STEAP3, LOC119876970, ATP7B, SLC46A3, STEAP2, SLC31A2

Identifier: GO:0006825
Parent terms: is a transition metal ion transport
Child terms with annotated genes: copper ion import (6); copper ion transmembrane transport (6)
